Transcription factor: EBF2 (EBF transcription factor 2)
Species: Homo sapiens
Database: ChEA3 tissue library, endocrine glands
Content: genes co-expressed with the factor in samples of this tissue

Co-expressed genes (300):
FABP4, SCARA5, DCHS1, CIDEA, SHANK3, VIT, ITM2A, EBF3, EBF1, MEOX2, ARRDC2, FZD4, TMEM71, UCP1, APOL3, PPP1R16B, PLIN1, PLA2G2A, GPD1, RP11-548K23.11, IL32, PHOSPHO2, ACKR1, ANGPTL8, SOX5,
TAGAP, PLIN4, P2RY13, DEFA3, TRAT1, SEMA3G, DEPP1, FLT3, TRAV13-1, IL18RAP, WDR74, PODXL, CBFA2T3, ICOS, SAMD13, CLEC9A, VWF, FBLN2, LRP2BP, ACACB, GAS1, PCK1, LIPE, H4C1, EPHA3,
FGL2, RBP4, PELI2, DGCR8, CD93, BEND5, CASZ1, MYO7B, RP11-578F21.6, PIEZO2, BMPER, GZMB, SMTNL1, CILP, SLC1A7, GIMAP6, FLT4, LGI4, TRIM63, ABCA9, PRRX1, HES5, CNTFR, FUT7, TRAV8-2,
AD000671.6, SEL1L2, ACSL1, RYR1, RP11-177N22.2, CALCRL, PDE7A, APOD, XCR1, MPO, ELN, GALNT15, TRAV17, GPR183, GPR31, GAS7, ATP1A2, LOC100421166, RP13-93L13.1, PIGHP1, TRAV19, LSM1P1, AKIRIN1P2, H1-3, CRYZP2,
RP3-348I23.3, TRAV9-2, IFIT1B, AQP7, APOLD1, DCANP1, CYTIP, KRTAP10-4, MEDAG, GPT, KERA, MCF2L, RP1-261G23.4, AC005189.6, ADGRD1, ADCY9, SEMA6C, SERPINF1, RP11-262M14.2, NRAP, MAGED4, ANKAR, RFPL4AL1, WNK2, TRAV12-3,
MEGF6, CASQ1, HNRNPA1P5, TRBV7-5, RP11-379K17.2, CSF2RB, MTND5P24, PRKAR1AP1, ABLIM2, MYH11, RP11-358L22.2, BMX, TRARG1, TRAV12-2, SFMBT2, EGF, TNFSF8, ACTN2, AC098824.6, KRT18P12, LRP5, SLC38A6, MARK1, PPP1R36, RPL6P29,
LILRA4, CXCR1, MYF6, WDFY4, GIMAP8, TEK, TMEM176B, H4C5, CLEC4C, LAMA2, TNNI1, CLDN5, TRDV3, EVC2, AC096949.1, SH3TC1, KLK8, TMEM107, SOX10, RP11-724O16.1, VIPR1, TBATA, PTPRB, CTC-303L1.1, C22orf15,
ABCA6, EVA1C, ASB14, KLF9, H2BC11, RP11-701H24.9, CSKMT, MYOZ1, H2BC6, CAVIN4, TMEM132C, H3C11, NOTCH1, TRAV4, CPA3, MIOS, AMPD1, RPL23AP50, DSCAML1, RPL13, CELF2, ARPP21, ABCB5, H2BC10, FBXL5,
PLEKHG1, NMRK1, CDH5, SECTM1, PTGDR, IDO1, HLA-DRB4, NSMCE4A, PDE2A, AC010900.2, HSPA12B, IRAK3, FAM3D, ING4, ZBTB16, ITGA4, H2AC19, MPEG1, MUC17, LGALS2, SASH1, PHF12, PROC, CRTC3, CLEC12A,
COL6A3, MORN1, USP40, TRAV26-2, MYO3A, MTND5P25, PI16, ADGRA2, TNMD, RP11-667K14.8, GDF10, RELN, MS4A4A, PDGFRB, TRO, MMP19, RBBP8P1, ZNF831, BTNL8, RP11-181C21.4, SVEP1, SLC25A12, RP11-763B22.7, NOP58, C1QTNF3,
OLFML2B, HNRNPA1P76, RPL21, FOXO1, ANKRD23, CFP, ASGR2, AC018755.18, KCNA5, CPQ, PCDH17, ABCC9, KRT4, H2BC8, TNNI2, COL5A3, FGD5, LPL, AC005105.2, CCNL1, KCNAB1, DHRS7C, H2BC7, THSD7B, PECAM1,
ROBO4, FRY, AC004386.4, NODAL, IGKV2D-24, S100A8, SPEF1, H2BC14, PDE4D, PTPRA, THRSP, ATP2A1, MYRIP, DUSP13B, RP11-423F24.3, TRBV7-2, RP11-104G3.7, CTD-2006C1.13, ENSAP2, ENO3, H2BC21, HK2, SPARCL1, N4BP2L1, MBOAT4
